Organism: Caenorhabditis elegans
Source: WormBase development annotations

Genes expressed at this stage: WBPaper00040986 (66):
alr-1, ama-1, attf-4, C25D7.10, C50F7.5, cdc-5L, ceh-16, ceh-21, ceh-41, ceh-43, ceh-6, cep-1, cnd-1, dhhc-10, die-1, dsl-1, egl-27, egl-5, elt-1, elt-6, eor-1, F16B12.6, F21D5.9, fkh-4, gadr-1,
ges-1, glp-1, lin-26, lin-32, lin-39, lsy-27, mab-5, madf-10, mir-57, mnm-2, moe-3, myrf-2, nfyb-1, nhr-171, nhr-23, nhr-25, nhr-49, nhr-68, nhr-69, pal-1, pbrm-1, pgp-3, pha-4, R144.3, rad-54.L2,
rbm-26, saeg-2, sdz-28, sma-9, sup-37, swsn-7, T22C8.3, tbx-11, tbx-8, tbx-9, tlp-1, tps-2, ttx-3, unc-130, vab-7, zip-8

Life stage: 326 min post first-cleavage Ce
The time period encompassing the 326th minute post first cleavage at 20 Centigrade with respect to Sulston's lineage tree.
Identifier: WBls:0000437
Parent terms: is a occurrent; is a C. elegans life stage occurring during enclosing embryo; part of enclosing embryo Ce
